Disease: Otodental syndrome
Species: Homo sapiens
Database: Orphanet rare diseases and associated genes
Description: Otodental syndrome is a very rare inherited condition characterized by grossly enlarged canine and molar teeth (globodontia) associated with sensorineural hearing loss.
Identifier: ORPHA:2791
Parent terms: is a Malformation syndrome with odontal and/or periodontal component; is a Partial deletion of the long arm of chromosome 11 syndrome; is a Genetic malformation syndrome with odontal and/or periodontal component

Associated genes (1):
- FGF3 (fibroblast growth factor 3): role in the phenotype, PMID:17656375
